StemCell_Ehrchen07_102genes
Homo sapiens, GeneSigDB

Table S1. Complete list of upregulated genes

Tissue: Stem Cell
Study organism: Human
Platform: affy_U133A
Source paper: PMID 17018861, TableS11

Genes (102):
ACSL1, ADAMTS2, ADM, ADORA3, AKR1B1, ALOX15B, AMPH, AQP9, AREG, BCAT1, C1QA, C5, CCND3, CCRL2, CD163, CD1D, CEBPD, CHST15, CNIH4, CPM, CRISPLD2, DDIT4, DUSP1, EDNRB, EMP2,
ETS2, FAH, FAR2, FCAR, FCGR2C, FGR, FKBP5, FLT3, FOS, FPR1, FRY, GADD45B, GALNT2, GCLC, GLO1, GRAMD2B, GSDME, HAL, HMGB2, HSP90B1, HTRA1, IL10, IL18R1, IL1R1, IL1R2,
IRAK3, IRS2, KLF4, KLF9, LHFPL2, LILRA2, MAN1A1, MERTK, MFGE8, MFSD6, MMP19, MRC1, MS4A4A, MTSS1, MYC, NFIL3, PABPC4, PDK4, PDPN, PHC2, PIK3IP1, PLIN2, PLTP, PMFBP1, RNASE4,
RNF141, RPS6KA2, SAP30, SESN1, SIAH2, SLA, SLC16A6, SLC1A3, SLCO2B1, SLCO4A1, SMPDL3A, SPOCK1, SPTLC2, TBC1D16, TCN2, TFPI, THBS1, TMT1A, TNFRSF21, TNFSF13, TNIK, TPST1, TSC22D3, TUT7, UBXN2B,
VSIG4, ZBTB16
